chr19 51692612 51693339
Homo sapiens, miEAA, miRBase Cluster precursor

microRNAs (3):
hsa-let-7e, hsa-mir-125a, hsa-mir-99b
